Sore to touch
Homo sapiens, Enrichr library DisGeNET

Set type: genes associated with a disease
Resource: https://www.disgenet.org

Genes (15):
- IGF2 (insulin like growth factor 2)
- CAST (calpastatin)
- GHR (growth hormone receptor)
- VDR (vitamin D receptor)
- LEP (leptin)
- IGFBP4 (insulin like growth factor binding protein 4)
- SCD (stearoyl-CoA desaturase)
- CCR2 (C-C motif chemokine receptor 2)
- CD38 (CD38 molecule)
- IGF1 (insulin like growth factor 1)
- APELA (apelin receptor early endogenous ligand)
- CAPN1 (calpain 1)
- CCL2 (C-C motif chemokine ligand 2)
- DGAT1 (diacylglycerol O-acyltransferase 1)
- DNAJA1 (DnaJ heat shock protein family (Hsp40) member A1)
